Disease: autosomal recessive chronic granulomatous disease 5
Species: Homo sapiens
Database: Rat Genome Database disease ontology annotations
Description: A chronic granulomatous disease characterized by autosomal recessive inheritance that has material basis in mutation in the CYBC1 gene on chromosome 17q25.
Identifier: DOID:0070368
Synonyms: CGD5; chronic granulomatous disease due to CYBC1 deficiency
Parent terms: is a autosomal recessive disease; is a chronic granulomatous disease
Evidence codes: IAGP association of genotype and phenotype

Genes annotated directly (1):
- CYBC1 (cytochrome b-245 chaperone 1): IAGP from ClinVar; IAGP from OMIM; IAGP from ClinVar PMID:17576681; 1 more
